# rheumatoid arthritis

Organism: Homo sapiens
Source: Enrichr library OMIM Disease
Set type: genes associated with a disease
Resource: http://www.omim.org/downloads

Genes (13):
CD244, CIITA, HLA-DRB1, IL10, IL6, MIF, NFKBIL1, PADI4, PTPN22, RA, RUNX1, SLC22A4, STAT4
